ZNF675 (Homo sapiens): relations recorded in curated interaction databases

ZNF675 interacts with HTT (IntAct) [PMID 17500595]; KPRP (BioGRID) [PMID 33961781]; LDHC (BioGRID) [PMID 33961781]; LMO4 (BIND/IntAct/BioGRID/HPRD) [PMID 15231748]; RNF123 (BioGRID) [PMID 29676528]; SERPINB8 (BioGRID) [PMID 33961781]; SIRT1 (BioGRID) [PMID 33961781]; TRAF6 (IntAct/BioGRID/HPRD) [PMID 11751921]; TRIM28 (BioGRID) [PMID 33961781]; VIRMA (BioGRID) [PMID 29507755]; ZNF492 (BioGRID) [PMID 33961781].